# Proteins Involved in Glioblastoma

Organism: Homo sapiens
Source: Enrichr library Elsevier Pathway Collection
Set type: genes taking part in a curated pathway
Resource: http://www.transgene.ru/disease-pathways/

Genes (178):
CXCR4, FGF2, PTN, XRCC6, BMP4, TIMP2, PDGFRA, PIN1, IL1B, SNAI2, MIR21, IFNG, SOX2, EEF2K, PDGFC, EPHA2, HIF1A, EPAS1, CRYAB, PLAU, GLI1, KIT, CRMP1, MGMT, PIAS3,
TRPC6, PLCG1, PLAUR, PRKCH, CDKN2C, AURKA, IL6, KLF8, TP53, IL4, MIR34A, GLUL, NF1, TNF, IL12B, HLA-A, CDH1, AGAP2, RHOA, CCND3, GHRH, TNFSF13, CTNNB1, PHF3, RAD51,
LRIG2, IGFBP2, MMP13, MIR125A, MYC, FPR1, ANGPT4, KIF11, FAS, GRP, ING4, TEK, GSK3B, CCND1, NDRG2, MTOR, MMP9, WT1, PTEN, BIRC5, TYMP, GALNS, PTPRD, STAT3, MIR222,
BAK1, ADM, ATM, EGF, MYCN, HK2, ERBB2, SOCS3, CXCL12, KLF6, MIR29B1, ZBTB18, AKT1, ANXA7, NCAM1, VEGFA, TERT, PTPRZ1, CDK6, FST, ALK, KDR, HMGCR, REN, IL13RA2,
FGF1, CDKN2A, INHBA, PTGS2, GAST, STAT5B, MXI1, LRP1, PRKN, NOTCH1, KRAS, CD44, F2RL1, XRCC5, IL2, ANXA5, GFAP, BRCA2, EGR1, TRAF2, CAV1, IGF1R, MET, EZH2, TNC,
CD70, MRC2, RB1, PRKCZ, ASPM, CTSB, ADORA1, NKX2-2, RFX1, IGF1, TGFB1, ID4, AURKB, NPY, HRAS, IGF2, HSPA1A, PPIA, F3, TIMP1, LALBA, NES, MAPK1, BCL2L12, MIR26A1,
CYP19A1, CTSL, IL1A, IDH1, PDGFB, SPARC, ANGPT1, ACAT1, FOXM1, TNFSF10, ILK, BMI1, ITGA6, RAC1, EGFR, DLK1, MDM2, PRKCI, RAF1, IL13, TFPI2, HGF, PDPN, HMGA1, RHOB,
F2R, NFKBIA, CDK4
